Organism: Bos taurus
Source: Gene Ontology annotations
Aspect: cellular component
Evidence codes: IEA electronic annotation

Genes annotated directly (1):
- A0AAA9S9T4: located in, IEA

GO term: platelet dense granule membrane
The lipid bilayer surrounding the platelet dense granule.
Identifier: GO:0031088
Parent terms: is a secretory granule membrane; part of platelet dense granule
